GOBP_CARDIAC_MUSCLE_MYOBLAST_PROLIFERATION
Homo sapiens, MSigDB 2026.2.Hs, GO biological process

cardiac muscle myoblast proliferation

Exact source: GO:0110021

Members (6):
ATF2 GATA6 MEIS2 MIR10A MIR134 MIR204
